Organism: Homo sapiens
Source: GenCC gene-disease validity submissions

Genes (1):
- AP4E1 (adaptor related protein complex 4 subunit epsilon 1): moderate (autosomal recessive, Ambry Genetics); strong (autosomal recessive, Labcorp Genetics (formerly Invitae)) PMID:20972249 PMID:21620353; definitive (autosomal recessive, G2P) PMID:20972249; strong (autosomal recessive, PanelApp Australia) PMID:20972249 PMID:21620353

Disease: hereditary spastic paraplegia 51
Identifier: MONDO:0013401
